# dna packaging complex

Organism: Homo sapiens
Source: Harmonizome dataset COMPARTMENTS Curated Protein Localization Evidence Scores
Set type: cellular component
Association: protein-cellular component associations by integrating evidence from manual literature curation
Measurement: association by literature curation

A protein complex that plays a role in the process of DNA packaging. (Gene Ontology, GO_0044815)

Genes (108):
H2AB1 H2AB2 NCAPD3 H2AB3 MPHOSPH8 H3-3B H2AC25 H3-3A H4C14 H2BC13 NCAPG H2BC14 H2BC15 H2BC17 MACROH2A1 H4C15 H2BC4 H2BC8 H2BC7 H2BC6 H2BC10 H1-9P H2BC21 NCAPH SMC4
TNP1 H4C1 H4C2 H4C3 H2BC3 H2BC11 NCAPD2 SMC2 KAT6B H4C16 H4C4 H4C9 H4C11 H4C13 H4C8 H4C12 H2BC9 H4C5 H4C6 IRF4 H2BC1 TCF3 H3C15 H3C14 H3C13
H2AC21 H2AC17 H2AC16 CENPA H2AC7 H2BW1 H2AC19 H2AC18 H2BW2 H2AC4 H2AC6 H2AC1 H2AC11 H2AC8 H2AC14 H2AC15 H2AC12 H2AC13 H2AC20 H2BC12 H3C6 H2AJ H2AZ1 H2AX H2BC26
H2AZ2 H3-5 PRM2 PRM3 PRM1 TNP2 MACROH2A2 H3C2 H3C3 H3C1 H2BC5 H4C7 H2BC18 H3-4 H3C11 H3C10 H3C8 H3C12 H3C7 H3C4 H1-6 SHPRH ASXL2 H1-8 KAT6A
H1-3 H1-4 H1-1 H1-5 H1-2 HP1BP3 H1-10 H1-0
